Phenotype: Aortic valve calcification
Species: Homo sapiens
Database: Human Phenotype Ontology gene annotations
Description: Deposition of calcium salts in the aortic valve.
Identifier: HP:0004380
Parent terms: is a Abnormal aortic valve morphology; is a Cardiac valve calcification

Genes with this phenotype in their diseases (11):
- GATA5 (GATA binding protein 5): Familial bicuspid aortic valve (ORPHA:402075, very frequent)
- GBA1 (glucosylceramidase beta 1): Gaucher disease type 3 (ORPHA:77261, occasional); Gaucher disease-ophthalmoplegia-cardiovascular calcification syndrome (ORPHA:2072, frequent); Gaucher disease-ophthalmoplegia-cardiovascular calcification syndrome (OMIM:231005)
- HGD (homogentisate 1,2-dioxygenase): Alkaptonuria (ORPHA:56, frequent); alkaptonuria (OMIM:203500)
- IFIH1 (interferon induced with helicase C domain 1): Singleton-Merten syndrome 1 (OMIM:182250)
- LMNA (lamin A/C): Hutchinson-Gilford progeria syndrome (ORPHA:740, occasional); Atypical Werner syndrome (ORPHA:79474, very frequent)
- NKX2-5 (NK2 homeobox 5): Familial bicuspid aortic valve (ORPHA:402075, very frequent)
- NOTCH1 (notch receptor 1): Familial bicuspid aortic valve (ORPHA:402075, very frequent); aortic valve disease 1 (OMIM:109730, 9/10)
- RIGI (RNA sensor RIG-I): Singleton-Merten syndrome 2 (OMIM:616298, 5/7)
- ROBO4 (roundabout guidance receptor 4): Familial bicuspid aortic valve (ORPHA:402075, very frequent)
- SMAD6 (SMAD family member 6): Familial bicuspid aortic valve (ORPHA:402075, very frequent)
- ZMPSTE24 (zinc metallopeptidase STE24): Hutchinson-Gilford progeria syndrome (ORPHA:740, occasional)
